Disease: Intermittent maple syrup urine disease
Species: Homo sapiens
Database: Orphanet rare diseases and associated genes
Description: Intermittent maple syrup urine disease (intermittent MSUD) is a mild form of MSUD where patients (when well) are asymptomatic with normal levels of branched-chain amino acids (BCAAs) but with catabolic stress are at risk of acute decompensation with ketoacidosis, which can lead to cerebral edema and coma if untreated.
Identifier: ORPHA:268173
Parent terms: is a Maple syrup urine disease

Associated genes (3):
- BCKDHB (branched chain keto acid dehydrogenase E1 subunit beta): disease-causing germline mutation(s) (loss of function), PMID:20301495
- DBT (dihydrolipoamide branched chain transacylase E2): disease-causing germline mutation(s) (loss of function), PMID:20301495
- BCKDHA (branched chain keto acid dehydrogenase E1 subunit alpha): disease-causing germline mutation(s), PMID:20301495
